GO term: ribonucleoside monophosphate biosynthetic process
Species: Candida tropicalis MYA-3404
Database: Gene Ontology annotations
Description: The chemical reactions and pathways resulting in the formation of a ribonucleoside monophosphate, a compound consisting of a nucleobase linked to a ribose sugar esterified with phosphate on the sugar.
Identifier: GO:0009156
Synonyms: ribonucleoside monophosphate anabolism; ribonucleoside monophosphate biosynthesis; ribonucleoside monophosphate formation; ribonucleoside monophosphate synthesis
Parent terms: is a nucleoside monophosphate biosynthetic process
Child terms with annotated genes: purine ribonucleoside monophosphate biosynthetic process (8); pyrimidine ribonucleoside monophosphate biosynthetic process (2)
Aspect: biological process
Evidence codes: IEA electronic annotation

Genes annotated directly: acts upstream of or within, IEA (4):
PRS1 CTRG_00218 CTRG_05248 PRS5

Further genes annotated to more specific terms (10):
ADE8, AAH1, GUA1, ADE5,7, URA3, ADE6, ADE1, ADE2, URA1, CTRG_01184
